# posterior supraalar bristle

Organism: Drosophila melanogaster
Source: FlyBase phenotype annotations (phenotypic class, or the anatomical structure affected)

Posterior-most of the two supraalar bristles.

Genes whose perturbation gives this phenotype (9):
- mirr (mirror): mirr<B1-12> PMID:9477320; mirr<e48> PMID:9477320; mirr<Sai1> PMID:9477320; 1 more
- sc (scute): sc<eas41> PMID:10207068; sc<M6> PMID:16084506; sc<eas4> PMID:10207068; 6 more
- CtBP (C-terminal Binding Protein): CtBP<87De-10> (adult stage, somatic clone, increased number) PMID:18992810; CtBP<03463> (pharate adult stage, increased number) PMID:18992810; CtBP<87De-10> (adult stage, somatic clone) PMID:18992810
- N (Notch): N<Ax-M1> PMID:15703278
- ac (achaete): ac<3> (precursor); ac<3> (precursor) PMID:2044964; ac<3B> PMID:10207068; 2 more
- pad (poils au dos): pad<1> (female, increased number) PMID:16216235
- dally (division abnormally delayed): dally<06464> PMID:11437449; dally<gem> PMID:17055473
- feo (fascetto): feo<12> (cold sensitive)
- Hrb27C (Heterogeneous nuclear ribonucleoprotein at 27C): Hrb27C<k16203> PMID:9372958; Hrb27C<k10413> PMID:9372958

Identifier: FBbt:00004305
Synonyms: pSA
Parent terms: is a supraalar bristle
